GO term: substrate-dependent cell migration
Species: Bos taurus
Database: Gene Ontology annotations
Description: The orderly movement of a cell from one site to another along a substrate such as the extracellular matrix; the migrating cell forms a protrusion that attaches to the substrate.
Identifier: GO:0006929
Synonyms: substrate-bound cell migration
Parent terms: is a cell migration
Child terms with annotated genes: negative regulation of cell adhesion involved in substrate-bound cell migration (2)
Aspect: biological process
Evidence codes: IEA electronic annotation

Genes annotated directly (3):
- ANKS1A (ankyrin repeat and sterile alpha motif domain containing 1A): involved in, IEA
- ITGA11 (integrin subunit alpha 11): involved in, IEA
- EPHA8 (EPH receptor A8): involved in, IEA

Further genes annotated to more specific terms (2):
- ITGB1BP1 (integrin subunit beta 1 binding protein 1)
- PTPRC (protein tyrosine phosphatase receptor type C)
